GO0008173 rna methyltransferase activity
Homo sapiens, miEAA, miRWalk GO mature

microRNAs (8):
- hsa-let-7b-5p
- hsa-miR-193b-3p
- hsa-miR-124-3p
- hsa-miR-484
- hsa-miR-16-5p
- hsa-miR-125a-5p
- hsa-miR-744-5p
- hsa-miR-26b-5p
